# threonine-type endopeptidase activity

Organism: Xenopus laevis
Source: Gene Ontology annotations
Aspect: molecular function
Evidence codes: IEA electronic annotation

Catalysis of the hydrolysis of internal peptide bonds in a polypeptide chain by a mechanism in which the hydroxyl group of a threonine residue at the active center acts as a nucleophile.

Genes annotated directly: enables, IEA (10):
- psmb11.L (proteasome (prosome, macropain) subunit, beta type, 11 L homeolog)
- psmb5.L (proteasome subunit beta 5 L homeolog)
- psmb5.S (proteasome subunit beta 5 S homeolog)
- psmb6.L (proteasome subunit beta 6 L homeolog)
- psmb6.S (proteasome subunit beta 6 S homeolog)
- psmb7.2.L (proteasome subunit beta 7 L homeolog)
- psmb7.L (proteasome (prosome, macropain) subunit, beta type, 7 L homeolog)
- psmb7.S (proteasome (prosome, macropain) subunit, beta type, 7 S homeolog)
- psmb8.L (proteasome 20S subunit beta 8 L homeolog)
- psmb9.S (proteasome subunit beta 9 S homeolog)

Identifier: GO:0004298
Synonyms: threonine endopeptidase activity
Parent terms: is a endopeptidase activity; is a threonine-type peptidase activity
